regulation of store-operated calcium entry
Caenorhabditis elegans, Gene Ontology annotations

Any process that modulates the frequency, rate or extent of store-operated calcium entry.

Identifier: GO:2001256
Synonyms: regulation of capacitative calcium entry; regulation of SOCE; regulation of store-operated calcium import
Parent terms: is a regulation of calcium ion transport
Regulates: regulates store-operated calcium entry
Aspect: biological process
Evidence codes: IBA biological aspect of ancestor; IEA electronic annotation

Genes annotated directly (1):
- T06D8.9 (Store-operated calcium entry-associated regulatory factor): involved in, IEA; IBA
